Regulator: NFE2L1 (NFE2 like bZIP transcription factor 1)
Species: Homo sapiens
Database: RegNetwork

Targets (539):
ABCF3 ABL2 ACOT13 ACOT9 ACYP2 ADAMTS20 ADCY2 ADRA1B ADRM1 AGPAT1 AK4 ALG9 ALKBH5 ALKBH6 ALOX12-AS1 ALS2CL AMMECR1 AMOT ANAPC15 ANKRD13B AP1G1 AP4B1 ARHGAP1 ARHGAP17 ARHGAP30
ARHGEF12 ARMCX3 ARVCF ASB2 ASIC2 ATF3 ATF4 ATP1B4 B4GALT1 BABAM2 BAZ2A BCL2L1 BDNF BEND6 BFSP2 BPIFA2 BPIFB1 BRICD5 BSCL2 BTBD19 C2 C2CD2 CAMK2B CAMTA1 CAPN1
CASZ1 CCDC140 CCDC97 CCIN CD68 CDC45 CDH22 CDK11B CEBPZ CFAP46 CHKB-DT CHRNG CLCNKB CLDN22 CLDN24 CNNM4 COX5A COXFA4 CPEB1 CREB5 CRIM1 CRTC2 CRYGS CSAD CSDC2
CSF2 CTF1 CTRL CTSG CTXN3 DBH DCLK2 DDIT4L DDRGK1 DEF6 DENND5A DHX58 DIAPH3 DIO2 DLEU7 DLG3 DMPK DNAJC22 DNM1L DRD5 DUOX2 DUSP10 DVL2 DYNLT4 E2F6
EHMT2 EMC4 EMC9 ENOPH1 EPM2AIP1 ESRRG ETNK1 FAM131A FAM240A FANCM FBXL19 FGF13 FGF8 FHL1 FIBP FITM1 FLI1 FLJ40288 FLOT1 FNDC10 FOS FOXD2-AS1 FOXG1 FREM1 FTSJ3
FZD7 GABARAP GARIN4 GARNL3 GATAD2A GLB1L GNPDA2 GPA33 GPR50 GPR68 GRIA2 GRWD1 HAUS7 HCRTR1 HGF HIC1 HMCES HMGN2 HOATZ HOXA5 HOXD10 HPR HR HRC HSD17B14
HSPA12A HTATIP2 HTR3A IFT140 IFT74 IL17B IL25 IMPG1 INHA INKA2-AS1 INO80E IPO13 IQANK1 IRX4 IRX5 ISL2 ISYNA1 JARID2 JAZF1-AS1 JMJD8 JUN JUNB JUND KBTBD4 KCNB1
KCNE4 KCNJ10 KCNK12 KCNK17 KCNQ1DN KDM2A KIAA0319L KIF12 KIF3C KIRREL3-AS2 KLF5 KLHDC9 KMT2B KRTAP7-1 LAMC1 LAMTOR2 LARP4 LAS1L LDB1 LDB3 LHX6 LIMA1 LIMK2 LINC-PINT LINC00466
LINC00700 LINC00923 LINC00964 LINC01102 LINC01270 LINC01305 LINC01549 LINC01551 LINC01686 LMTK2 LNPK LOC100131496 LOC100287042 LOC100505795 LOC100506071 LOC100506082 LOC100507351 LOC100507557 LOC284933 LOXL1 LRMDA LRRC69 LRRN4CL LRRTM3 LSG1
LTA LTK MAFF MAFG MAFK MAGED1 MAP1A MAP7D1 MARS2 MCM7 MEGF9 MEIS2 METTL2B MGC2889 MIDEAS MILIP MIOX MIR100HG MIR1178 MIR1203 MIR124-2 MIR1282 MIR132 MIR153-1 MIR195
MIR212 MIR219A1 MIR22 MIR3120 MIR3127 MIR3132 MIR33B MIR3666 MIR375 MIR4329 MIR4420 MIR4515 MIR4655 MIR4676 MIR4743 MIR4778 MIR497 MIR497HG MIR5187 MIR762 MIR766 MIR9-2 MITF MLPH MMP13
MMP9 MOCS1 MRPL32 MSS51 MTNR1A MTRNR2L1 MTUS2-AS1 MYLK4 MYO1B NAA38 NDUFA10 NDUFS2 NDUFS3 NEAT1 NECAB2 NECTIN3-AS1 NEDD4L NEGR1 NETO1 NEUROD4 NIPAL4 NIPSNAP1 NMT1 NQO1 NR2F2
NR5A1 NRG1 NRIP3 NRN1L NTNG2 NUDT12 OR11H6 OR13J1 OR1N2 OR1S1 OR1S2 OR2A5 OR2D3 OR2F1 OR4C45 OR4X2 OR52E2 OR52E4 OR6A2 OR6B2 OR6B3 OR8B8 OR8G1 OR9I1 OSBPL5
OXNAD1 P2RY11 P4HTM PAFAH1B1 PALMD PALS1 PCBP1-AS1 PCDH1 PCDHA12 PCDHA3 PCDHA6 PCDHA7 PCDHA9 PCDHB6 PCED1A PDE2A PDGFA PDGFB PDP1 PFDN6 PGP PHACTR2 PIANP PICK1 PIGO
PIK3R1 PLAAT1 PLAU PLEC PLEKHN1 PLPP6 PMF1 PMF1-BGLAP PNKD PNMA2 POFUT1 POLR3A POMGNT1 PORCN POU6F1 PPARG PPIL6 PPP1R3D PPP1R9A PPP2R2B-IT1 PRAF2 PRDM13 PRKACB PROCR PRPS1
PRR21 PRR7 PRRC2C PSKH1 PSMA1 PSMB10 PSMC3 PSMD13 PSME1 PTPN4 PTPRR PTPRVP PUSL1 RAB1B RAB22A RBBP7 RCHY1 RETREG3 REXO2 RGS10 RGS14 RGS3 RHOBTB2 RHOV RING1
RIT1 RNF41 RNFT1 RPUSD1 RRAGC RREB1 RSPH6A RTBDN RTL4 RTN4RL2 RUFY3 SAMD13 SAMSN1-AS1 SAP130 SAP30L-AS1 SARAF SBF2-AS1 SEBOX SEC61A1 SEC61B SELENOO SEMA5B SEMA6A SEPTIN4 SERPINE1
SF3A1 SH3KBP1 SHISA6 SLC10A5 SLC19A2 SLC25A22 SLC25A34 SLC25A5 SLC26A1 SLC38A6 SLC39A4 SLC43A2 SLC6A1-AS1 SLC6A5 SMG5 SMIM2-IT1 SMYD5 SNCAIP SNHG18 SNORA46 SNORA48 SNORA67 SNORD10 SNORD105B SNORD123
SNORD63 SOX15 SOX2 SPAG7 SPATA7 SPTBN4 SRPK2 SSH2 SSRP1 ST8SIA1 STAR STK24 STMN2 SYBU SYT6 TACO1 TAP2 TAS2R38 TDRD5 TERF2IP TEX19 TFAP2D TFG TGM2 THAP10
TLCD2 TLL1 TMEM127 TMEM198 TMEM200C TMEM278 TMEM31 TMEM63A TMTC3 TNF TOB1-AS1 TOMM40L TOP1MT TOX4 TPM3 TPPP3 TRAPPC2 TRIM10 TRIM63 TRIM65 TSC22D3 TSPAN3 TTC31 TUBB3 TUBB4B
TUBB6 TUSC2 TYW2 UBE2M UBE3A UBR4 UCN2 USB1 USP13 USP14 USP5 USP9X VAT1 VCL VCP VPS50 VPS9D1 VSIR VTN VWA7 WBP11 WDR13 WDR20 WDR81 WHR1
YTHDF2 YWHAG ZBTB12 ZBTB9 ZFC3H1 ZFP69B ZNF215 ZNF219 ZNF281 ZNF384 ZNF467 ZNF608 ZNF691 ZWILCH
